hereditary spastic paraplegia 4
Mus musculus, Rat Genome Database disease ontology annotations

A hereditary spastic paraplegia that is characterized by slowly progressive muscle weakness and spasticity and has material basis in mutation in the SPAST gene on chromosome 2p22.

Identifier: DOID:0110792
Synonyms: autosomal dominant spastic paraplegia 4; autosomal dominant spastic paraplegia type 4; familial spastic paraplegia autosomal dominant 2; FSP2; spastic paraplegia 4; spastic paraplegia type 4
Parent terms: is a autosomal dominant disease; is a hereditary spastic paraplegia
Evidence codes: IAGP association of genotype and phenotype; ISO sequence orthology

Genes annotated directly (6):
- Col3a1 (collagen, type III, alpha 1): ISO from ClinVar PMID:25741868
- Fgg (fibrinogen gamma chain): ISO from ClinVar PMID:25741868
- Gnas (GNAS complex locus): ISO from ClinVar PMID:23281139
- Phf6 (PHD finger protein 6): ISO from ClinVar PMID:12415272
- Spast (spastin): IAGP from MouseDO; ISO from CTD; ISO from OMIM; 1 more
- Tcf4 (transcription factor 4): ISO from ClinVar PMID:25741868
